O2 CO2 exchange in erythrocytes
Rattus norvegicus, Reactome, Enrichment Map gene sets

Identifier: 10185897
Note: members projected from human orthologs

Genes (12):
Aqp1, Ca1, Ca2, Ca4, Cyb5r1, Cyb5r2, Cyb5r4, Cyb5rl, Hba1, Hbb-b1, Rhag, Slc4a1
